muscle alpha-actinin binding
Homo sapiens, Harmonizome dataset GO Molecular Function Annotations 2025

Interacting selectively and non-covalently with muscle isoforms of actinin. Muscle alpha-actinin isoforms are found in skeletal and cardiac muscle and are localized to the Z-disc. (Gene Ontology, GO_0051371)

Link: http://amigo.geneontology.org/amigo/term/GO:0051371
Set type: molecular function
Association: gene-molecular function associations from curated gene annotations
Measurement: association by literature curation

Genes (15):
TTR LDB3 MYPN PDLIM3 PKD2L1 PRKD2 PRICKLE4 PDLIM2 PDLIM5 PDLIM7 NOL6 PDLIM4 PALLD SYNPO2 PDLIM1
